Transcription factor: FOXR1 (forkhead box R1)
Species: Homo sapiens
Database: ChEA3 tissue library, pancreas
Content: genes co-expressed with the factor in samples of this tissue

Co-expressed genes (300):
AC133551.1, TP53TG3F, KCNK4, RP11-439A17.5, RP1-89D4.1, OR7E23P, AP000889.2, CDIPTOSP, RPL35AP30, HIGD1AP8, RPS7P2, RP11-234B24.5, RP11-487I5.4, OR10AE3P, COX8C, OR4C1P, IL12B, HIGD2B, OR7E106P, IGBP1P1, TMA16P2, MTND5P23, MTATP6P13, RBMY2FP, RP5-1065J22.4,
CIR1P3, HSPE1P2, RP11-700P18.2, OR7E37P, RP11-363H12.1, NBEAP3, MS4A13, CBX3P8, RPEL1, RP11-1042B17.2, OR7E43P, EIF4A1P3, AC096649.1, RP11-429A20.2, RP11-609L23.2, OR7E163P, RP11-809H16.3, MESP2, GRPEL2P2, RPL11P5, RPL12P6, RP4-575N6.2, RP1-144C9.2, RPL17P40, RP11-113K21.1,
MED28P8, RP11-132G19.3, H3-5, RP11-97O12.3, RP11-112J1.1, RP11-270L13.1, OR7E111P, RP11-366I13.3, RFESDP1, EI24P1, RP11-401F2.2, GJA9, LUZP4P1, GTF3AP6, CTD-2014N11.1, SPTLC1P4, RPS15AP17, AC007389.2, PPIAL4C, RPS15AP40, CTD-2028E8.1, RP1-290I10.2, PGAM1P11, AC093166.3, RP11-234N17.1,
ALG1L9P, AC136612.1, AP000797.2, RP11-16E18.1, RPL13P, DUTP5, RP11-359M6.2, FRMD8P1, RP11-69M1.4, RP11-333A23.2, RP11-158I9.1, CCDC70, RP4-612C19.1, RP11-730A19.7, RP11-488C13.1, AC007551.2, RP11-90E9.1, RP11-793K1.1, UBE2Q2P16, COX5AP2, RP11-119H12.1, CTD-2410N18.1, RP11-108B14.4, RPS2P52, RPL34P1,
RBMX2P3, HMGB3P1, POTEM, CTD-2182N23.1, OR52N3P, RP11-578F21.3, RP11-306I1.1, AC013267.1, RP11-277B15.1, RPLP1P13, RP11-227H15.7, RP11-401E9.3, RP5-1136G2.1, DCAF4L2, IL17C, OR12D3, SCGB1D2, SLC22A24, RP11-254G11.1, CTD-2086L14.1, CTD-2140B24.4, RP11-613G13.1, RP11-151H2.3, SERBP1P4, PPP1R2P10,
RPL21P50, RP11-195C7.2, MRPS21P1, IL26, CH17-125A10.1, PNLIPP1, RPL29P28, TUBB4BP3, RP11-434J24.2, RP4-612B18.1, RP11-51L5.1, SAA3P, RP11-214K3.25, NXT1P1, RPL13AP, CYCSP4, RPL21P132, RPL17P45, CKAP2P1, RPL23AP25, OR4N2, RP11-820K3.2, RP1-196A12.1, RP11-67P15.1, RPL13P2,
CKLF-CMTM1, OR51A3P, OR5BT1P, RP11-325P15.2, EIF4A1P13, RP11-115M14.1, RPL17P37, TP53TG3D, C1orf141, RP11-71C5.2, RP11-15B17.2, RP11-113C12.8, RP5-1050K3.3, HMGN2P40, RP11-692M12.5, RP11-671E7.1, GS1-388B5.4, RP13-824C8.2, HSPE1P1, FHP1, RP11-347H15.5, PPP1R1AP1, NMNAT1P1, YPEL5P2, CTD-2515H24.1,
SCT, RP11-452G18.2, RP3-348I23.3, RPS2P24, RP11-680L20.1, ACOD1, RP11-81A22.5, RP11-8J23.1, RP11-144G6.13, RPL27AP, KNOP1P4, CTD-2587H24.1, CTD-2651C21.3, RP11-175E9.2, ATP4B, RPS15AP24, RP11-428G5.1, CRIPTO3, RPL21P116, AC025750.5, NELL1, NACAP5, OR4F13P, RP11-195C7.3, ATOH7,
RPL17P49, NDUFS5P3, ELOCP31, RP11-597K23.1, RPL7P9, RP11-120J4.1, RP5-1068B5.1, SAR1AP3, RP11-402L1.12, SPCS2P3, RPS17P2, RP11-504P24.5, RPL23AP16, RPL27AP8, RPL13P6, RP11-244J10.1, RP11-718B12.5, RP11-5O23.1, RP1-140K8.2, RPS24P16, RPL21P13, TVP23BP1, RPL23AP67, RPS26P56, RP11-165H4.2,
RP11-360O19.5, RP11-310K10.1, RAB42P1, RPS27P25, RP11-58A11.2, NACAP7, ZFYVE9P1, UBE2L5, RP11-295P9.2, ARL6IP1P2, RP11-453D16.2, RPS7P3, RP11-159H3.1, RPS3AP9, OSTCP5, ABCA17P, CTD-2651B20.4, KRT18P59, RPL21P112, HMGB1P42, RP11-16L9.1, VWC2, GPR61, RP11-118F2.2, RP11-266L9.4,
RPS17P1, RP11-567M21.3, RP11-895M11.2, LYLDT1, OR7E46P, RP11-302B13.1, C2orf69P1, AC007562.1, RPL5P7, IFITM8P, FIMP1, MAGOH3P, RP11-160H12.3, NRL, RP11-983G14.3, RPL5P15, SNRPCP14, NDUFS5P2, FADS2B, NUFIP1P1, RP11-591L14.1, SUGT1P3, RP11-570G20.1, RP11-124G5.1, OR4A40P,
RP11-6K23.1, RP11-326E7.1, RPL17P11, LRRC74A, RP11-129O7.2, ELOCP3, RPL12P33, RP11-415I12.1, FAM197Y2, AC104634.3, COX4I1P1, AC083863.5, AC017079.4, USP9YP4, NOTO, MRPS16P2, HIGD1C, VDAC1P4, TCAM1P, RPL5P28, PRAMEF1, TMEM121, RP11-325E5.4, RP5-890O15.3, PRR13P5
